# cardiomyopathy

Organism: Xenopus tropicalis
Source: Alliance of Genome Resources disease annotations
Further genes annotated only to more specific terms: 322
Evidence codes: IEA electronic annotation

A heart disease and a myopathy that is characterized by deterioration of the function of the heart muscle.

Associated genes (371):
- ppp3cb (protein phosphatase 3, catalytic subunit, beta isozyme): implicated via orthology, IEA based on Pp2B-14D (Dme)
- cfl1 (cofilin 1 (non-muscle)): marker via orthology, IEA based on Cfl1 (Rno)
- LOC108644500: marker via orthology, IEA based on Icam1 (Rno)
- mcu: implicated via orthology, IEA based on mcu (Dre)
- klf15.2: implicated via orthology, IEA based on Klf15 (Dme)
- ednra: implicated via orthology, IEA based on Ednra (Rno)
- il18: implicated via orthology, IEA based on Il18 (Rno)
- tnf: marker via orthology, IEA based on Tnf (Rno)
- slc22a4: implicated via orthology, IEA based on SLC22A5 (Hsa)
- tnnt2: implicated via orthology, IEA based on tnnt2a (Dre), up (Dme)
- myh2: implicated via orthology, IEA based on Mhc (Dme)
- acsl1: implicated via orthology, IEA based on Acsl1 (Mmu)
- tab2: implicated via orthology, IEA based on TAB2 (Hsa)
- mhc1-uba5: implicated via orthology, IEA based on HFE (Hsa)
- ppara: implicated via orthology, IEA based on Ppara (Rno)
- casp9: marker via orthology, IEA based on Casp9 (Rno)
- LOC100487533: implicated via orthology, IEA based on KLK1 (Hsa)
- serpina3: implicated via orthology, IEA based on SERPINA3 (Hsa)
- tert: marker via orthology, IEA based on Tert (Rno)
- mhc1-uba6: implicated via orthology, IEA based on HFE (Hsa)
- gcg: implicated via orthology, IEA based on GCG (Hsa)
- rph3al: implicated via orthology, IEA based on Rph (Dme)
- tbx20 (T-box 20): implicated via orthology, IEA based on H15 (Dme), mid (Dme)
- atp5f1d: marker via orthology, IEA based on Atp5f1d (Rno)
- prkg1: implicated via orthology, IEA based on Prkg1 (Rno)
- kat2b: implicated via orthology, IEA based on Gcn5 (Dme)
- erbb2: marker via orthology, IEA based on Erbb2 (Rno) | implicated via orthology, IEA based on Egfr (Dme)
- kcnj8: implicated via orthology, IEA based on Kcnj8 (Rno)
- XB5886928: marker via orthology, IEA based on Crp (Rno)
- nras: implicated via orthology, IEA based on Ras85D (Dme)
- jph3: implicated via orthology, IEA based on jp (Dme)
- becn1: implicated via orthology, IEA based on Becn1 (Rno)
- LOC100489587: marker via orthology, IEA based on Crp (Rno)
- LOC101730495: marker via orthology, IEA based on Crp (Rno)
- sod2: implicated via orthology, IEA based on SOD2 (Hsa)
- gapdh: marker via orthology, IEA based on Gapdh (Rno)
- mhc1-uba16: implicated via orthology, IEA based on HFE (Hsa)
- npr3: implicated via orthology, IEA based on Npr3 (Rno)
- pfn1: implicated via orthology, IEA based on chic (Dme)
- timp4: marker via orthology, IEA based on Timp4 (Rno)
- c5: implicated via orthology, IEA based on C5 (Rno)
- tafazzin: implicated via orthology, IEA based on Tafazzin (Mmu)
- ucp3 (uncoupling protein 3 (mitochondrial, proton carrier)): marker via orthology, IEA based on Ucp3 (Rno)
- mhc1-uda: implicated via orthology, IEA based on HFE (Hsa)
- map2k6 (mitogen-activated protein kinase kinase 6): implicated via orthology, IEA based on MAP2K6 (Hsa)
- LOC100494743: marker via orthology, IEA based on Icam1 (Rno)
- tgfb1: marker via orthology, IEA based on Tgfb1 (Rno)
- akt1: implicated via orthology, IEA based on Akt1 (Rno)
- doc2a: implicated via orthology, IEA based on Rph (Dme)
- tnni2: implicated via orthology, IEA based on wupA (Dme)
- LOC100497762: marker via orthology, IEA based on C3 (Rno)
- rhoa.2: marker via orthology, IEA based on Rhoa (Rno)
- selp: marker via orthology, IEA based on Selp (Rno)
- nos1: marker via orthology, IEA based on Nos1 (Rno)
- ednrb: implicated via orthology, IEA based on Ednrb (Rno)
- bnip3: implicated via orthology, IEA based on Bnip3 (Rno)
- sord (sorbitol dehydrogenase): marker via orthology, IEA based on Sord (Rno)
- acvr2b: implicated via orthology, IEA based on ACVR2B (Hsa)
- slc9a1: implicated via orthology, IEA based on Slc9a1 (Rno)
- pcna: marker via orthology, IEA based on Pcna (Rno)
- LOC100490728: implicated via orthology, IEA based on HFE (Hsa)
- LOC100485347: implicated via orthology, IEA based on KLK1 (Hsa)
- esr1: implicated via orthology, IEA based on Esr1 (Rno)
- LOC100495212: implicated via orthology, IEA based on Mhc (Dme)
- LOC100489750: marker via orthology, IEA based on Crp (Rno)
- sod1: implicated via orthology, IEA based on SOD1 (Hsa), Sod1 (Rno)
- oprd1: implicated via orthology, IEA based on Oprd1 (Rno)
- myc: marker via orthology, IEA based on Myc (Rno)
- gnai2: marker via orthology, IEA based on Gnai2 (Rno)
- sfrp2: marker via orthology, IEA based on Sfrp2 (Rno)
- ptgs2: implicated via orthology, IEA based on Ptgs2 (Rno)
- hrh3: implicated via orthology, IEA based on Hrh3 (Rno)
- mfn2: marker via orthology, IEA based on Mfn2 (Rno)
- alox5: implicated via orthology, IEA based on Alox5 (Rno)
- gpx3: marker via orthology, IEA based on GPX3 (Hsa)
- map1lc3a: marker via orthology, IEA based on Map1lc3a (Rno)
- cxcl8a.2: implicated via orthology, IEA based on CXCL8 (Hsa); IEA based on Cxcl2 (Rno)
- myh7l: implicated via orthology, IEA based on Mhc (Dme)
- pik3cg: marker via orthology, IEA based on PIK3CG (Hsa)
- anxa1.3: implicated via orthology, IEA based on ANXA1 (Hsa) | marker via orthology, IEA based on Anxa1 (Rno)
- tek: marker via orthology, IEA based on Tek (Rno)
- jph4: implicated via orthology, IEA based on jp (Dme)
- nrg1: marker via orthology, IEA based on Nrg1 (Rno)
- atp5f1b: marker via orthology, IEA based on Atp5f1b (Rno)
- map3k7: marker via orthology, IEA based on Map3k7 (Rno)
- mhc1-uba7.2: implicated via orthology, IEA based on HFE (Hsa)
- itga7: implicated via orthology, IEA based on Itga7 (Rno)
- il6: implicated via orthology, IEA based on Il6 (Rno)
- sparc: implicated via orthology, IEA based on SPARC (Dme)
- cxcl8b.2: implicated via orthology, IEA based on CXCL8 (Hsa); IEA based on Cxcl2 (Rno)
- cxcr4: implicated via orthology, IEA based on Cxcr4 (Mmu)
- tnnt1: implicated via orthology, IEA based on up (Dme)
- adam10: marker via orthology, IEA based on Adam10 (Rno)
- tnni1.2: implicated via orthology, IEA based on wupA (Dme)
- pawr: implicated via orthology, IEA based on Pawr (Rno)
- myh4: implicated via orthology, IEA based on Mhc (Dme)
- sh2b3 (SH2B adaptor protein 3): implicated via orthology, IEA based on Sh2b3 (Rno)
- xiap: marker via orthology, IEA based on Xiap (Rno)
- stat3.2: implicated via orthology, IEA based on Stat3 (Rno)
- col15a1: implicated via orthology, IEA based on Mp (Dme)
- slc2a4: marker via orthology, IEA based on Slc2a4 (Rno)
- smad4: marker via orthology, IEA based on Smad4 (Rno)
- mdm2: marker via orthology, IEA based on Mdm2 (Rno)
- mhc1-uba12 (major histocompatibility complex, class 1, UB alpha chain, subfamily 12): implicated via orthology, IEA based on HFE (Hsa)
- edn1: marker via orthology, IEA based on Edn1 (Rno)
- epas1: implicated via orthology, IEA based on EPAS1 (Hsa)
- bcl2: marker via orthology, IEA based on Bcl2 (Rno)
- nono: implicated via orthology, IEA based on NONO (Hsa)
- sgcz: implicated via orthology, IEA based on Scgδ (Dme)
- il1r1: implicated via orthology, IEA based on Il1rl2 (Rno)
- cnr2: implicated via orthology, IEA based on Cnr2 (Rno)
- coa6: implicated via orthology, IEA based on COA6 (Sce)
- bax: marker via orthology, IEA based on Bax (Rno)
- LOC108644479: marker via orthology, IEA based on Crp (Rno)
- mapk1: implicated via orthology, IEA based on Mapk1 (Rno)
- prkcd: marker via orthology, IEA based on Prkcd (Rno)
- casr: implicated via orthology, IEA based on Casr (Rno)
- mlycd: implicated via orthology, IEA based on MLYCD (Hsa)
- pomt1: implicated via orthology, IEA based on POMT1 (Hsa)
- myh8: implicated via orthology, IEA based on Mhc (Dme)
- cat.3: marker via orthology, IEA based on Cat (Rno)
- myh7b: implicated via orthology, IEA based on Mhc (Dme)
- atf3: marker via orthology, IEA based on Atf3 (Rno)
- got1: marker via orthology, IEA based on Got1 (Rno)
- LOC100485189: implicated via orthology, IEA based on KLK1 (Hsa)
- hmox1: implicated via orthology, IEA based on HMOX1 (Hsa), Hmox1 (Rno) | marker via orthology, IEA based on Hmox1 (Rno)
- mmp9.2: marker via orthology, IEA based on MMP9 (Hsa)
- LOC100494223: marker via orthology, IEA based on S100b (Rno)
- casp1: marker via orthology, IEA based on Casp12 (Rno)
- mhc1-uba16.2 (major histocompatibility complex, class 1, UB alpha chain, subfamily 16 member 2): implicated via orthology, IEA based on HFE (Hsa)
- asah2 (N-acylsphingosine amidohydrolase (non-lysosomal ceramidase) 2): implicated via orthology, IEA based on CDase (Dme)
- blk: marker via orthology, IEA based on Blk (Rno)
- sphk1: implicated via orthology, IEA based on Sk1 (Dme), Sk2 (Dme)
- srf: implicated via orthology, IEA based on SRF (Hsa)
- ppargc1a: implicated via orthology, IEA based on Ppargc1a (Mmu)
- kat2a (K(lysine) acetyltransferase 2A): implicated via orthology, IEA based on Gcn5 (Dme)
- ada.2: implicated via orthology, IEA based on Ada (Rno)
- bag3: implicated via orthology, IEA based on bag3 (Dre)
- fas: implicated via orthology, IEA based on Fas (Rno)
- kras: implicated via orthology, IEA based on Ras85D (Dme)
- jph2: implicated via orthology, IEA based on jp (Dme)
- mhc1-uba14: implicated via orthology, IEA based on HFE (Hsa)
- adrb2: implicated via orthology, IEA based on Adrb2 (Rno)
- myh13: implicated via orthology, IEA based on Mhc (Dme)
- casp8 (caspase 8): marker via orthology, IEA based on Casp8 (Rno)
- aifm1: marker via orthology, IEA based on Aifm1 (Rno)
- hsp90b1 (heat shock protein 90kDa beta family member 1): marker via orthology, IEA based on Hsp90b1 (Rno)
- bcl2l1: implicated via orthology, IEA based on Bcl2l1 (Rno)
- irak1: marker via orthology, IEA based on Irak1 (Rno)
- rad51: implicated via orthology, IEA based on Rad51 (Rno)
- azgp1 (provisional): implicated via orthology, IEA based on HFE (Hsa)
- LOC101730386: implicated via orthology, IEA based on Mhc (Dme)
- jak2: implicated via orthology, IEA based on Jak2 (Rno)
- mhc1-uba15: implicated via orthology, IEA based on HFE (Hsa)
- LOC100496716: implicated via orthology, IEA based on Il18 (Rno)
- tnnt3: implicated via orthology, IEA based on up (Dme)
- mhc1-uba1.2: implicated via orthology, IEA based on HFE (Hsa)
- ppard: implicated via orthology, IEA based on Ppard (Rno)
- rnls: implicated via orthology, IEA based on RNLS (Hsa)
- il6r: implicated via orthology, IEA based on IL6R (Hsa)
- sco2: implicated via orthology, IEA based on SCO2 (Sce)
- araf: implicated via orthology, IEA based on Raf (Dme)
- casp3.2: implicated via orthology, IEA based on Casp3 (Rno)
- oxt: implicated via orthology, IEA based on Oxt (Rno)
- qrsl1: implicated via orthology, IEA based on HER2 (Sce)
- klf15: implicated via orthology, IEA based on Klf15 (Dme)
- hras: implicated via orthology, IEA based on Ras85D (Dme)
- casq2: implicated via orthology, IEA based on Casq2 (Rno)
- erbb3: implicated via orthology, IEA based on Egfr (Dme)
- cast: implicated via orthology, IEA based on CAST (Hsa) | marker via orthology, IEA based on Cast (Rno)
- h2ac16: implicated via orthology, IEA based on H2ax (Rno)
- LOC105946938: marker via orthology, IEA based on Il1b (Rno)
- adipor1: marker via orthology, IEA based on Adipor1 (Rno)
- mhc1-uba7.6: implicated via orthology, IEA based on HFE (Hsa)
- ece1 (endothelin converting enzyme 1): marker via orthology, IEA based on Ece1 (Rno)
- hspa5: marker via orthology, IEA based on Hspa5 (Rno)
- arrb2 (arrestin beta 2): marker via orthology, IEA based on Arrb2 (Rno)
- ifng: implicated via orthology, IEA based on Ifng (Mmu)
- mhc1-uba2.2: implicated via orthology, IEA based on HFE (Hsa)
- sphk2: implicated via orthology, IEA based on Sk1 (Dme), Sk2 (Dme)
- adrb1: implicated via orthology, IEA based on Adrb1 (Rno)
- stat3: implicated via orthology, IEA based on Stat3 (Rno)
- thbs1: marker via orthology, IEA based on Thbs1 (Rno)
- LOC100494903: marker via orthology, IEA based on Icam1 (Rno)
- sgcd: implicated via orthology, IEA based on Scgδ (Dme)
- mhc1-uba13.2: implicated via orthology, IEA based on HFE (Hsa)
- mbl2: implicated via orthology, IEA based on MBL2 (Hsa); IEA based on MBL2 (Hsa), Mbl1 (Rno)
- casp7: marker via orthology, IEA based on Casp7 (Rno)
- il10: marker via orthology, IEA based on Il10 (Rno)
- irf9 (interferon regulatory factor 9): marker via orthology, IEA based on IRF9 (Hsa)
- mhc1-uba16.3: implicated via orthology, IEA based on HFE (Hsa)
- pdia3: marker via orthology, IEA based on Pdia3 (Rno)
- LOC100492134: marker via orthology, IEA based on C3 (Rno)
- ank2: implicated via orthology, IEA based on Ank2 (Rno)
- rph3a: implicated via orthology, IEA based on Rph (Dme)
- serpine1: implicated via orthology, IEA based on Serpine1 (Rno)
- mhc1-uba13.3: implicated via orthology, IEA based on HFE (Hsa)
- nox1: marker via orthology, IEA based on Nox1 (Rno)
- il18bp (interleukin 18 binding protein): implicated via orthology, IEA based on IL18BP (Hsa)
- fkbp1b (FKBP prolyl isomerase 1B): marker via orthology, IEA based on Fkbp1b (Rno)
- mapk8: marker via orthology, IEA based on Mapk8 (Rno)
- shh: marker via orthology, IEA based on Shh (Rno)
- ucp2: marker via orthology, IEA based on Ucp2 (Rno)
- LOC100494645 (C-reactive protein): marker via orthology, IEA based on Crp (Rno)
- cat.2: marker via orthology, IEA based on Cat (Rno)
- xdh: implicated via orthology, IEA based on Xdh (Rno)
- tnc: marker via orthology, IEA based on Tnc (Rno)
- dtna: implicated via orthology, IEA based on DTNA (Hsa)
- krasl: implicated via orthology, IEA based on Ras85D (Dme)
- atp2a1: implicated via orthology, IEA based on Atp2a1 (Rno)
- akt2: implicated via orthology, IEA based on Akt2 (Rno)
- sco1: implicated via orthology, IEA based on SCO2 (Sce)
- ep300: marker via orthology, IEA based on EP300 (Hsa)
- notch1: marker via orthology, IEA based on Notch1 (Rno)
- elac2: implicated via orthology, IEA based on RNaseZ (Dme)
- slc31a1: implicated via orthology, IEA based on Ctr1A (Dme)
- brd4: marker via orthology, IEA based on Brd4 (Rno)
- ahr (aryl hydrocarbon receptor): implicated via orthology, IEA based on Ahr (Rno)
- htt: implicated via orthology, IEA based on HTT (Hsa)
- lep: marker via orthology, IEA based on Lep (Rno)
- btg2: marker via orthology, IEA based on Btg2 (Rno)
- crp.2: marker via orthology, IEA based on Crp (Rno)
- mhc2-dab: implicated via orthology, IEA based on HLA-DRB1 (Hsa)
- nfe2l2: marker via orthology, IEA based on Nfe2l2 (Rno)
- mhc1-uba7.3 (major histocompatibility complex, class 1, UB alpha chain, subfamily 7, member 3): implicated via orthology, IEA based on HFE (Hsa)
- il1b: marker via orthology, IEA based on Il1b (Rno)
- mhc1-uba13.4: implicated via orthology, IEA based on HFE (Hsa)
- mmp1: marker via orthology, IEA based on Mmp1 (Rno) | implicated via orthology, IEA based on MMP1 (Hsa)
- bid: marker via orthology, IEA based on Bid (Rno)
- phactr1: marker via orthology, IEA based on PHACTR1 (Hsa)
- hspa1b: marker via orthology, IEA based on Hspa1b (Rno)
- dgat1: implicated via orthology, IEA based on DGAT1 (Hsa)
- uts2: implicated via orthology, IEA based on Uts2 (Rno) | marker via orthology, IEA based on UTS2 (Hsa), Uts2 (Rno)
- LOC108646250: marker via orthology, IEA based on C3 (Rno)
- mif (macrophage migration inhibitory factor): implicated via orthology, IEA based on Mif (Rno)
- ada: implicated via orthology, IEA based on Ada (Rno)
- smad3: implicated via orthology, IEA based on Smad3 (Rno)
- ppp3cc: implicated via orthology, IEA based on Pp2B-14D (Dme)
- slc22a5: implicated via orthology, IEA based on SLC22A5 (Hsa)
- LOC100497914 (complement C3): marker via orthology, IEA based on C3 (Rno)
- apex1: marker via orthology, IEA based on Apex1 (Rno)
- dnajc27: marker via orthology, IEA based on Adcy3 (Rno)
- hdac3: implicated via orthology, IEA based on HDAC3 (Dme)
- bad: marker via orthology, IEA based on Bad (Rno)
- pde2a: marker via orthology, IEA based on Pde2a (Rno)
- gsr: marker via orthology, IEA based on Gsr (Rno)
- mhc1-uba7.5: implicated via orthology, IEA based on HFE (Hsa)
- pln: implicated via orthology, IEA based on Pln (Rno)
- LOC100495065 (myosin-3): implicated via orthology, IEA based on Mhc (Dme)
- adipoq: marker via orthology, IEA based on Adipoq (Rno); IEA based on ADIPOQ (Hsa) | implicated via orthology, IEA based on ADIPOQ (Hsa)
- ace: marker via orthology, IEA based on Ace (Rno)
- rragc: implicated via orthology, IEA based on rragca (Dre)
- nppa: implicated via orthology, IEA based on Nppa (Rno)
- erbb4: implicated via orthology, IEA based on Egfr (Dme) | marker via orthology, IEA based on Erbb4 (Rno)
- slc6a6 (solute carrier family 6 member 6): implicated via orthology, IEA based on SLC6A6 (Hsa)
- rhoc: marker via orthology, IEA based on Rhoa (Rno)
- ankrd1: marker via orthology, IEA based on Ankrd1 (Rno)
- LOC100490829: marker via orthology, IEA based on Crp (Rno)
- anxa1: implicated via orthology, IEA based on ANXA1 (Hsa) | marker via orthology, IEA based on Anxa1 (Rno)
- hif1a: marker via orthology, IEA based on Hif1a (Rno)
- myd88: implicated via orthology, IEA based on Myd88 (Rno)
- cxcl2: implicated via orthology, IEA based on Cxcl1 (Rno); IEA based on CXCL8 (Hsa)
- igf1r: marker via orthology, IEA based on Igf1r (Rno)
- LOC100487769: marker via orthology, IEA based on Crp (Rno)
- ace2: implicated via orthology, IEA based on Ace2 (Rno)
- hmgb1: implicated via orthology, IEA based on Hmgb1 (Rno)
- pld2: implicated via orthology, IEA based on Pld2 (Rno)
- atp2a2: marker via orthology, IEA based on Atp2a2 (Rno)
- myh4l (myosin heavy chain 4 like): implicated via orthology, IEA based on Mhc (Dme)
- ldb3: implicated via orthology, IEA based on alp-1 (Cel)
- ptger3: implicated via orthology, IEA based on Ptger3 (Rno)
- doc2b: implicated via orthology, IEA based on Rph (Dme)
- nos2: marker via orthology, IEA based on Nos2 (Rno)
- crebbp: marker via orthology, IEA based on Crebbp (Rno)
- mhc1-uca: implicated via orthology, IEA based on HFE (Hsa)
- c3: marker via orthology, IEA based on C3 (Rno)
- sgcg (sarcoglycan gamma): implicated via orthology, IEA based on Scgδ (Dme)
- plcd1: implicated via orthology, IEA based on Plcd1 (Rno)
- myh3: implicated via orthology, IEA based on Mhc (Dme)
- hspa1l: marker via orthology, IEA based on Hspa1b (Rno)
- rap1a: implicated via orthology, IEA based on Rap1a (Rno)
- cnr1: implicated via orthology, IEA based on Cnr1 (Rno)
- prkcb: implicated via orthology, IEA based on Prkcb (Rno)
- tshr: implicated via orthology, IEA based on TSHR (Hsa)
- p2ry12: implicated via orthology, IEA based on P2RY12 (Hsa)
- pecam1: implicated via orthology, IEA based on Pecam1 (Rno)
- fadd (Fas associated via death domain): marker via orthology, IEA based on Fadd (Rno)
- apcs.2: marker via orthology, IEA based on Crp (Rno)
- tnni3: implicated via orthology, IEA based on wupA (Dme)
- ank1: implicated via orthology, IEA based on Ank1 (Rno)
- gatb: implicated via orthology, IEA based on PET112 (Sce)
- nppc: implicated via orthology, IEA based on Nppc (Rno)
- tlr2 (toll like receptor 2): marker via orthology, IEA based on Tlr2 (Rno)
- mhc1-uba4: implicated via orthology, IEA based on HFE (Hsa)
- mhc1-uba7.4: implicated via orthology, IEA based on HFE (Hsa)
- ucn: implicated via orthology, IEA based on Ucn (Rno)
- nucleolin: marker via orthology, IEA based on Nucleolin (Rno)
- prkaa2: marker via orthology, IEA based on Prkaa2 (Rno)
- mhc1-uaa: implicated via orthology, IEA based on HFE (Hsa)
- fxn: implicated via orthology, IEA based on FXN (Hsa)
- LOC100492966: marker via orthology, IEA based on C3 (Rno)
- lepr: marker via orthology, IEA based on Lepr (Rno)
- h2ax.2: implicated via orthology, IEA based on H2ax (Rno)
- ppp3ca: implicated via orthology, IEA based on Pp2B-14D (Dme)
- jup: implicated via orthology, IEA based on JUP (Hsa)
- LOC101734099: marker via orthology, IEA based on C3 (Rno)
- mmp2: marker via orthology, IEA based on MMP2 (Hsa), Mmp2 (Rno)
- ctnnb1: marker via orthology, IEA based on Ctnnb1 (Rno)
- egfr: implicated via orthology, IEA based on Egfr (Dme)
- cflar: marker via orthology, IEA based on Cflar (Rno)
- tp53: marker via orthology, IEA based on Tp53 (Rno)
- mki67: implicated via orthology, IEA based on Mki67 (Rno)
- agl: implicated via orthology, IEA based on Agl (Rno)
- lum: implicated via orthology, IEA based on Lum (Rno)
- pdlim5: implicated via orthology, IEA based on alp-1 (Cel)
- sdha: implicated via orthology, IEA based on SDH1 (Sce)
- amn: implicated via orthology, IEA based on Amnionless (Dme)
- jund: marker via orthology, IEA based on JUND (Hsa)
- nfkbia: implicated via orthology, IEA based on Nfkbia (Rno)
- LOC100495968 (myosin-4): implicated via orthology, IEA based on Mhc (Dme)
- des: implicated via orthology, IEA based on Des (Mmu)
- MGC108147: marker via orthology, IEA based on Crp (Rno)
- ndufs1: implicated via orthology, IEA based on Ndufs1 (Rno)
- slc2a1: marker via orthology, IEA based on Slc2a1 (Rno)
- mhc1-uba13: implicated via orthology, IEA based on HFE (Hsa)
- polg: implicated via orthology, IEA based on POLG (Hsa)
- braf: implicated via orthology, IEA based on Raf (Dme)
- LOC100493121: implicated via orthology, IEA based on Mhc (Dme)
- vcam1: marker via orthology, IEA based on Vcam1 (Rno)
- apcs.3: marker via orthology, IEA based on Crp (Rno)
- casp10: marker via orthology, IEA based on Casp8 (Rno)
- tnni1: implicated via orthology, IEA based on wupA (Dme)
- atp6v0d1: implicated via orthology, IEA based on Atp6v0d1 (Mmu)
- vcan: marker via orthology, IEA based on Vcan (Rno)
- LOC100491968: marker via orthology, IEA based on C3 (Rno)
- hsp90aa1: marker via orthology, IEA based on Hsp90aa1 (Rno)
- LOC100485927: marker via orthology, IEA based on Tlr2 (Rno)
- uts2r (urotensin 2 receptor): marker via orthology, IEA based on Uts2r (Rno)
- jph1: implicated via orthology, IEA based on jp (Dme)
- rela: implicated via orthology, IEA based on Rela (Rno)
- nos3: implicated via orthology, IEA based on NOS3 (Hsa) | marker via orthology, IEA based on Nos3 (Rno)
- myh15: implicated via orthology, IEA based on Mhc (Dme)
- crp.1: marker via orthology, IEA based on Crp (Rno)
- col18a1: implicated via orthology, IEA based on Mp (Dme)
- timp2: marker via orthology, IEA based on Timp2 (Rno)
- hsp70: marker via orthology, IEA based on Hspa1b (Rno)
- XB5810166: marker via orthology, IEA based on Crp (Rno)
- slc8a1: implicated via orthology, IEA based on Slc8a1 (Rno)
- atp7a: implicated via orthology, IEA based on Atp7a (Rno)
- myl4: implicated via orthology, IEA based on MYL4 (Hsa); IEA based on MYL4 (Hsa), Myl4 (Rno)
- a2mb: marker via orthology, IEA based on A2m (Rno)
- slc4a1: implicated via orthology, IEA based on slc4a1a (Dre)
- slc25a4 (solute carrier family 25 member 4): marker via orthology, IEA based on Slc25a4 (Rno)
- ccr2: marker via orthology, IEA based on CCR2 (Hsa), CCR5 (Hsa)
- raf1: implicated via orthology, IEA based on RAF1 (Hsa), Raf (Dme)
- ppp1r13l: implicated via orthology, IEA based on PPP1R13L (Hsa)
- LOC100489659: marker via orthology, IEA based on Crp (Rno)
- LOC100485637: implicated via orthology, IEA based on MYH7 (Hsa), Mhc (Dme)
- mr1l (major histocompatibility complex, class I-related like): implicated via orthology, IEA based on HFE (Hsa)
- cxcl8a: implicated via orthology, IEA based on CXCL8 (Hsa)
- nrip1: implicated via orthology, IEA based on NRIP1 (Hsa)
- nfe2l1 (NFE2 like bZIP transcription factor 1): marker via orthology, IEA based on Nfe2l1 (Rno)
- smad1: implicated via orthology, IEA based on SMAD1 (Hsa)
- LOC100495802 (myosin-4-like): implicated via orthology, IEA based on Mhc (Dme)
- cat: marker via orthology, IEA based on Cat (Rno)
- lrp1: implicated via orthology, IEA based on Lrp1 (Mmu)
- h2ax: implicated via orthology, IEA based on H2ax (Rno)
- stat1: implicated via orthology, IEA based on Stat1 (Rno)
- ncam1: marker via orthology, IEA based on NCAM1 (Hsa)
- gsk3b: implicated via orthology, IEA based on Gsk3b (Rno)
- agtr1: marker via orthology, IEA based on Agtr1a (Rno)

Identifier: DOID:0050700
Synonyms: cardiomyopathies; cardiomyopathy with or without skeletal myopathy; Myocardial Disease; Myocardial Diseases; Myocardiopathies; Myocardiopathy
Parent terms: is a heart disease
Child terms with annotated genes: Keshan disease (2); Danon disease (1); intrinsic cardiomyopathy (421); neurodevelopmental disorder with cardiomyopathy, spasticity, and brain abnormalities (1); adult-onset myofibrillar myopathy 2A (6); mitochondrial DNA depletion syndrome 12a (1); Sengers syndrome (4); mitochondrial DNA depletion syndrome 12b (2); congenital myopathy 5 (1); autosomal recessive limb-girdle muscular dystrophy type 2D (2); Uruguay faciocardiomusculoskeletal syndrome (1); endocardial fibroelastosis (23); endomyocardial fibrosis (5); Kearns-Sayre syndrome (1); systemic primary carnitine deficiency disease (2); extrinsic cardiomyopathy (53); myocarditis (47); Atrial Dilation and Standstill (2)
